# Aortic Dissection

Organism: Homo sapiens
Source: Comparative Toxicogenomics Database

Marker or mechanism genes (5):
- SMAD3 (SMAD family member 3): PMID 21217753
- AGT (angiotensinogen): PMID 17502491
- TGFBR1 (transforming growth factor beta receptor 1): PMID 22772368
- TGFBR2 (transforming growth factor beta receptor 2): PMID 16027248, 16885183
- COL1A1 (collagen type I alpha 1 chain): PMID 8757037

Identifier: MESH:D000784
